Cell type: Epithelial cell, Vein
Species: Homo sapiens
Database: CellMarker 2.0
Cell Ontology: CL:0000066
Papers: Tracing the first hematopoietic stem cell generation in human embryo by single-cell RNA sequencing. Cell research 2019 (PMID 31501518)
Tissue: Vein
Condition: normal

Marker genes (10):
- ICAM1 (intercellular adhesion molecule 1): experiment (PMID 31501518)
- APLNR (apelin receptor): experiment (PMID 31501518)
- COL13A1 (collagen type XIII alpha 1 chain): experiment (PMID 31501518)
- GYPC (glycophorin C (Gerbich blood group)): experiment (PMID 31501518)
- LRP5 (LDL receptor related protein 5): experiment (PMID 31501518)
- FLRT2 (fibronectin leucine rich transmembrane protein 2): experiment (PMID 31501518)
- NRP2 (neuropilin 2): experiment (PMID 31501518)
- ITGA8 (integrin subunit alpha 8): experiment (PMID 31501518)
- PCDH17 (protocadherin 17): experiment (PMID 31501518)
- PIEZO2 (piezo type mechanosensitive ion channel component 2): experiment (PMID 31501518)
